# transactivation

Organism: Homo sapiens
Source: Harmonizome dataset Phosphosite Textmining Biological Term Annotations
Set type: biological term
Association: protein-biological term associations by occurrence of biological term in abstracts of publications describing phosphosite on protein
Measurement: association by text-mining

Genes (219):
ABL1, ACACA, ADAM17, AGTR1, AIRE, AKT1, AKT2, APP, AR, ARID4A, ATF1, ATF2, ATM, BAD, BCL2L11, BMAL1, BMX, CARM1, CD28, CDC25C, CDC27, CDCA5, CDK1, CDK11B, CDK2,
CDK9, CDX2, CEBPA, CEBPB, CEBPE, CHEK1, CHEK2, CHUK, CLOCK, CREB1, CREBBP, CREM, CRK, CRTC2, CSNK2A1, CTNNA1, CTNNB1, CXCR4, DAB2, DDIT3, DDR2, DLX5, E2F1, EGFR, EIF4EBP1,
ELK1, EP300, EPAS1, ESR1, ESR2, ETS1, ETV1, ETV5, FOS, FOSB, FOXA2, FOXC1, FOXL2, FOXO1, FOXO3, FUS, GATA1, GATA4, GLIS2, GSK3A, GSK3B, GTF2I, H1-1, H1-2, H2AX,
H3C1, HIF1A, HNF4A, HNRNPD, HSF1, HSF4, HSPB1, IGF1R, IKBKB, IL6ST, IRAK1, IRAK1BP1, IRF3, IRF5, IRF7, ITGB3BP, JAK2, JUN, JUNB, KDR, KLF1, KLF10, KLF5, LEF1, MAF,
MAFA, MAP2K1, MAP2K4, MAP3K5, MAPK1, MAPK14, MAPK3, MAPK8, MAPK9, MAX, MAZ, MCM3, MDM2, MDM4, MEF2A, MEF2C, MEF2D, MET, MITF, MTOR, MYB, MYBL2, MYC, MYF6, MYL12B,
MYOCD, MYOD1, MZF1, NACA, NBN, NCOA1, NCOA3, NEUROD1, NEUROG2, NF2, NFAT5, NFATC2, NFATC4, NFE2, NFE2L2, NFKB1, NFKBIA, NKX2-1, NPM1, NR1H4, NR1I2, NR2C2, NR3C1, NR4A1, NR5A1,
NTRK2, PAX6, PDCD4, PDGFRB, PDPK1, PDX1, PELP1, PGR, PIMREG, POLR2A, POU2AF1, PPARA, PPARG, PPARGC1A, PPP2CA, PRKAA1, PRKAA2, PRKCD, PRKCQ, PRKD1, PRKG2, PTK2, PTK2B, PTPN7, PTTG1,
RAF1, RARA, RB1, REL, RELA, RPS6, RPS6KA1, RPS6KA4, RPS6KA5, RPS6KB1, RUNX1, RUNX2, RXRA, S1PR1, SETDB1, SHC1, SMAD2, SMAD3, SMC1A, SOX9, SP1, SPI1, SRC, SREBF1, SRF,
STAT1, STAT3, STAT4, STAT5A, STAT5B, STAT6, SYK, TAL1, TCF3, TFCP2, TGFB1I1, THRA, TP53, TP63, TP73, VDR, VHL, YY1, ZBTB17
